Pathway: translation elongation pathway
Species: Rattus norvegicus
Database: Rat Genome Database Pathway Ontology annotations
Description: Translation elongation involves sampling of aminoacyl-tRNAs until a cognate tRNA is found followed by peptidyl transfer and translocation reactions. The iterative step continues until a stop codon is read or other events stall the ribosome.
Identifier: PW:0000581
Parent terms: part of translation pathway
Evidence codes: ISO sequence orthology

Genes annotated directly (3):
- Eef1a1 (eukaryotic translation elongation factor 1 alpha 1): ISO PMID:23746255; ISO PMID:25514765
- Eef1b2 (eukaryotic translation elongation factor 1 beta 2): ISO PMID:22751155
- Eef2 (eukaryotic translation elongation factor 2): ISO PMID:23746255; ISO PMID:25514765
